# cellular metabolic process (part 1 of 3)

Organism: Homo sapiens
Source: Harmonizome dataset GO Biological Process Annotations 2015
Set type: biological process

The chemical reactions and pathways by which individual cells transform chemical substances. (Gene Ontology, GO_0044237)

Genes (7958):
A1CF, A3GALT2, A4GALT, A4GNT, AAAS, AACS, AADAT, AAK1, AANAT, AARS1, AARS2, AASDH, AASDHPPT, AASS, ABAT, ABCA1, ABCA4, ABCA7, ABCB11, ABCB4, ABCB6, ABCC1, ABCC3, ABCC8, ABCD1,
ABCD2, ABCD3, ABCD4, ABCE1, ABCF1, ABCG2, ABHD10, ABHD12, ABHD3, ABHD5, ABHD6, ABI1, ABI2, ABI3, ABL1, ABL2, ABLIM2, ABLIM3, ABO, ABRA, ABRAXAS1, ABT1, ABTB1, ACAA1, ACAA2,
ACACA, ACACB, ACAD11, ACAD8, ACADL, ACADM, ACADS, ACADSB, ACADVL, ACAT1, ACBD5, ACD, ACE, ACE2, ACER1, ACER2, ACER3, ACHE, ACIN1, ACKR3, ACLY, ACMSD, ACO1, ACO2, ACOD1,
ACOT1, ACOT11, ACOT12, ACOT2, ACOT4, ACOT7, ACOT8, ACOT9, ACOX1, ACOX2, ACOX3, ACOXL, ACP1, ACP2, ACP3, ACP4, ACP5, ACP6, ACP7, ACSBG1, ACSBG2, ACSF2, ACSF3, ACSL1, ACSL3,
ACSL4, ACSL5, ACSL6, ACSM1, ACSM2A, ACSM2B, ACSM3, ACSM4, ACSM5, ACSM6, ACSS1, ACSS2, ACTB, ACTL6A, ACTL6B, ACTR5, ACTR8, ACVR1, ACVR1B, ACVR1C, ACVR2A, ACVR2B, ACVRL1, ACY1, ACY3,
ACYP1, ACYP2, ADA, ADA2, ADAD1, ADAD2, ADAM10, ADAM17, ADAMTS12, ADAMTS13, ADAMTS5, ADAMTS7, ADAMTS9, ADAMTSL1, ADAMTSL4, ADAR, ADARB1, ADARB2, ADAT1, ADAT2, ADAT3, ADCK1, ADCK2, ADCK5, ADCY1,
ADCY10, ADCY2, ADCY3, ADCY4, ADCY5, ADCY6, ADCY7, ADCY8, ADCY9, ADCYAP1, ADD1, ADGRF5, ADH1A, ADH1B, ADH1C, ADH4, ADH5, ADH6, ADH7, ADHFE1, ADI1, ADIPOQ, ADIPOR1, ADIPOR2, ADIRF,
ADK, ADM, ADM2, ADNP, ADNP2, ADORA2A, ADORA2B, ADPGK, ADPRH, ADPRHL1, ADRA1D, ADRA2A, ADRA2B, ADRA2C, ADRB1, ADRB3, ADRM1, ADSL, ADSS1, ADSS2, AEBP1, AEBP2, AEN, AFF2, AFF3,
AFF4, AFG3L2, AFMID, AFP, AGA, AGAP3, AGBL1, AGBL2, AGBL4, AGBL5, AGGF1, AGK, AGL, AGMAT, AGMO, AGO1, AGO2, AGO3, AGO4, AGPAT1, AGPAT2, AGPAT3, AGPAT4, AGPAT5, AGPS,
AGRN, AGT, AGTPBP1, AGTR2, AGXT, AGXT2, AHCY, AHCYL1, AHCYL2, AHR, AHRR, AHSP, AICDA, AIFM1, AIMP1, AIMP2, AIP, AIPL1, AIRE, AJUBA, AK1, AK2, AK3, AK5, AK6,
AK7, AK8, AK9, AKAP13, AKAP17A, AKAP5, AKAP8, AKIRIN2, AKNA, AKR1A1, AKR1B1, AKR1B10, AKR1C1, AKR1C2, AKR1C3, AKR1C4, AKR1D1, AKR7A2, AKR7A3, AKT1, AKT2, AKT3, AKTIP, ALAD, ALAS1,
ALAS2, ALB, ALDH18A1, ALDH1A1, ALDH1A2, ALDH1A3, ALDH1L1, ALDH1L2, ALDH2, ALDH3A1, ALDH3A2, ALDH3B1, ALDH4A1, ALDH5A1, ALDH6A1, ALDH7A1, ALDH8A1, ALDH9A1, ALDOA, ALDOB, ALDOC, ALG1, ALG10, ALG10B, ALG11,
ALG12, ALG13, ALG14, ALG1L1P, ALG2, ALG3, ALG5, ALG6, ALG8, ALG9, ALK, ALKBH1, ALKBH2, ALKBH3, ALKBH4, ALKBH5, ALKBH7, ALKBH8, ALLC, ALOX12, ALOX12B, ALOX15, ALOX15B, ALOX5, ALOX5AP,
ALOXE3, ALPG, ALPI, ALPK1, ALPK2, ALPK3, ALPL, ALPP, ALS2, ALX1, ALX3, ALX4, ALYREF, AMACR, AMBP, AMBRA1, AMD1, AMDHD1, AMDHD2, AMFR, AMHR2, AMN, AMPD1, AMPD2, AMPD3,
AMT, ANAPC1, ANAPC10, ANAPC11, ANAPC13, ANAPC16, ANAPC2, ANAPC4, ANAPC5, ANAPC7, ANG, ANGPT1, ANGPTL3, ANGPTL4, ANGPTL8, ANK1, ANKK1, ANKRD1, ANP32A, ANPEP, ANXA1, ANXA7, AOC2, AOPEP, AOX1,
AP5S1, AP5Z1, APBB1, APC, APCS, APEH, APEX1, APEX2, APH1A, APH1B, APIP, APLF, APLP1, APOA1, APOA2, APOA5, APOB, APOBEC1, APOBEC2, APOBEC3C, APOBEC3F, APOBEC3G, APOBEC3H, APOBEC4, APOBR,
APOC1, APOC2, APOC3, APOE, APOF, APOH, APP, APRT, APTX, AQP1, AQP7, AQR, AR, ARAF, AREL1, ARF1, ARF3, ARF4, ARFGAP1, ARFGEF2, ARG1, ARG2, ARGFX, ARGLU1, ARHGAP22,
ARHGAP35, ARHGEF6, ARID1A, ARID1B, ARID2, ARID3A, ARID3B, ARID3C, ARID4A, ARID4B, ARID5A, ARID5B, ARIH1, ARIH2, ARL1, ARL6IP4, ARNT, ARNT2, ARRB1, ARRB2, ARSA, ARSB, ARSD, ARSF, ARSG,
ARSH, ARSI, ARSJ, ARSK, ARSL, ART1, ART3, ART4, ART5, ARV1, ARX, AS3MT, ASAH1, ASAH2, ASB1, ASB10, ASB11, ASB12, ASB13, ASB14, ASB15, ASB16, ASB17, ASB18, ASB2,
ASB4, ASB5, ASB6, ASB7, ASB8, ASB9, ASCC1, ASCC2, ASCC3, ASCL1, ASCL2, ASCL3, ASCL4, ASF1A, ASF1B, ASGR2, ASH1L, ASH2L, ASIP, ASL, ASMT, ASNS, ASNSD1, ASPA, ASPDH,
ASPG, ASPH, ASPHD1, ASPHD2, ASRGL1, ASS1, ASTE1, ASXL1, ASXL2, ASXL3, ASZ1, ATAD2, ATAT1, ATE1, ATF1, ATF2, ATF3, ATF4, ATF5, ATF6, ATF6B, ATF7, ATF7IP, ATF7IP2, ATG10,
ATG12, ATG14, ATG16L1, ATG16L2, ATG2A, ATG2B, ATG3, ATG4A, ATG4B, ATG4C, ATG4D, ATG5, ATG7, ATG9A, ATIC, ATM, ATMIN, ATN1, ATOH1, ATOH7, ATOH8, ATP1A1, ATP1B4, ATP23, ATP2B2,
ATP5F1A, ATP5F1B, ATP5F1C, ATP5F1D, ATP5F1E, ATP5IF1, ATP5MC1, ATP5MC2, ATP5MC3, ATP5ME, ATP5MF, ATP5MG, ATP5MGL, ATP5PB, ATP5PD, ATP5PF, ATP5PO, ATP6AP2, ATP6V0A1, ATP6V0A2, ATP6V0A4, ATP6V0D1, ATP6V1A, ATP6V1B1, ATP6V1B2,
ATP7A, ATP8B1, ATR, ATRIP, ATRX, ATXN1, ATXN1L, ATXN2, ATXN3, ATXN3L, ATXN7, ATXN7L3, AUH, AURKA, AURKAIP1, AURKB, AURKC, AVP, AVPR1A, AWAT2, AXIN1, AXIN2, AXL, AZGP1, AZIN1,
AZIN2, B2M, B3GALNT1, B3GALNT2, B3GALT1, B3GALT2, B3GALT4, B3GALT5, B3GALT6, B3GAT1, B3GAT2, B3GAT3, B3GLCT, B3GNT1, B3GNT2, B3GNT3, B3GNT4, B3GNT5, B3GNT6, B3GNT7, B3GNT8, B3GNT9, B4GALNT1, B4GALNT2, B4GALT1,
B4GALT2, B4GALT3, B4GALT4, B4GALT5, B4GALT6, B4GALT7, BAAT, BABAM1, BABAM2, BACE1, BACE2, BACH1, BACH2, BAD, BAG1, BAG2, BAG3, BAG4, BAG5, BAG6, BAHD1, BANF1, BANP, BAP1, BARD1,
BARHL1, BARHL2, BARX1, BARX2, BATF, BATF2, BATF3, BAX, BAZ1A, BAZ1B, BAZ2A, BAZ2B, BBOX1, BBS10, BBS12, BBX, BCAN, BCAS2, BCAS3, BCAT1, BCAT2, BCCIP, BCDIN3D, BCHE, BCKDHA,
BCKDHB, BCKDK, BCL11A, BCL11B, BCL2, BCL3, BCL6, BCL9L, BCLAF1, BCO1, BCO2, BCOR, BCORL1, BCR, BDH1, BDH2, BDNF, BDP1, BECN1, BECN2, BFAR, BGN, BHLHA15, BHLHA9, BHLHE22,
BHLHE23, BHLHE40, BHLHE41, BHMT, BHMT2, BICD1, BIRC2, BIRC3, BIRC5, BIRC6, BIRC7, BIRC8, BLK, BLM, BLMH, BLOC1S1, BLVRA, BLVRB, BMAL1, BMAL2, BMP10, BMP2, BMP2K, BMP4, BMPR1A,
BMPR1B, BMPR2, BMX, BNC1, BNC2, BNIP1, BNIP3, BNIP3L, BOP1, BPGM, BPHL, BPNT1, BPNT2, BPTF, BRAF, BRAP, BRCA1, BRCA2, BRCC3, BRD1, BRD2, BRD3, BRD4, BRD7, BRD8,
BRD9, BRDT, BRF1, BRF2, BRIP1, BRMS1, BRMS1L, BRPF1, BRPF3, BRSK1, BRSK2, BRWD1, BSG, BSX, BTBD1, BTBD9, BTD, BTF3, BTG2, BTK, BTRC, BUB1, BUB1B, BUB3, BUD13,
BUD23, BUD31, BYSL, BZW1, C1D, C1GALT1, C1GALT1C1, C1QBP, C3, C5AR1, C9orf72, CA1, CA12, CA13, CA2, CA3, CA4, CA5A, CA5B, CA6, CA7, CA8, CA9, CAB39, CACNA1A,
CACNA1C, CACNA1D, CACNA1E, CACNA1H, CACNA2D2, CACNB4, CACTIN, CACUL1, CAD, CALCOCO1, CALCR, CALCRL, CALR, CALR3, CAMK1, CAMK1D, CAMK1G, CAMK2A, CAMK2B, CAMK2D, CAMK2G, CAMK4, CAMKK1, CAMKK2, CAMKMT,
CAMKV, CAMLG, CAMTA1, CAMTA2, CAND1, CAND2, CANT1, CANX, CAPN1, CARD11, CARF, CARM1, CARMIL1, CARNS1, CARS1, CARS2, CASC3, CASK, CASP3, CASP8AP2, CASS4, CASZ1, CAT, CAV1, CAV3,
CAVIN1, CAVIN4, CBFA2T3, CBFB, CBL, CBLB, CBLC, CBLIF, CBLL1, CBLL2, CBR1, CBR3, CBR4, CBX2, CBX3, CBX4, CBX6, CBX7, CBX8, CC2D1A, CC2D1B, CCAR1, CCAR2, CCDC126, CCDC59,
CCDC85B, CCDC88A, CCL11, CCL2, CCL3, CCL5, CCL8, CCM2, CCN1, CCN2, CCNB1, CCNB1IP1, CCNC, CCND1, CCNE1, CCNE2, CCNF, CCNH, CCNK, CCNL1, CCNL2, CCNO, CCNT1, CCNT2, CCR5,
CCS, CCT2, CCT3, CCT4, CCT5, CCT6A, CCT6B, CCT7, CCT8, CCT8L2, CD2BP2, CD320, CD36, CD4, CD40LG, CD74, CD81, CDA, CDC14A, CDC14B, CDC16, CDC20, CDC23, CDC25A, CDC25B,
CDC25C, CDC26, CDC27, CDC34, CDC37, CDC37L1, CDC40, CDC42BPA, CDC42BPB, CDC42BPG, CDC42EP5, CDC45, CDC5L, CDC6, CDC7, CDC73, CDCA3, CDCA5, CDCA7, CDCA7L, CDIPT, CDK1, CDK10, CDK11A, CDK11B,
CDK12, CDK13, CDK14, CDK15, CDK16, CDK17, CDK18, CDK19, CDK2, CDK20, CDK2AP1, CDK3, CDK4, CDK5, CDK5R1, CDK5RAP1, CDK5RAP3, CDK6, CDK7, CDK8, CDK9, CDKAL1, CDKL1, CDKL2, CDKL3,
CDKL4, CDKL5, CDKN1A, CDKN1C, CDKN2B, CDKN2D, CDKN3, CDO1, CDS1, CDS2, CDT1, CDX2, CDX4, CDYL, CEBPA, CEBPB, CEBPD, CEBPE, CEBPG, CEBPZ, CECR2, CELF1, CELF2, CELF3, CELF4,
CELF5, CELF6, CENPF, CENPU, CEP164, CEP41, CEP43, CEPT1, CERK, CERKL, CERS1, CERS2, CERS3, CERS4, CERS5, CERS6, CERT1, CETN2, CETP, CFAP20, CFL1, CFP, CGA, CGAS, CGGBP1,
CH25H, CHAF1A, CHAF1B, CHAT, CHCHD1, CHCHD10, CHCHD3, CHCHD4, CHCHD5, CHD1, CHD1L, CHD2, CHD3, CHD4, CHD5, CHD6, CHD7, CHD8, CHD9, CHDH, CHEK1, CHEK2, CHERP, CHFR, CHIA,
CHKA, CHKB, CHM, CHML, CHMP1A, CHORDC1, CHPF, CHPF2, CHPT1, CHRAC1, CHRM1, CHRM3, CHRNA4, CHST1, CHST11, CHST12, CHST13, CHST14, CHST15, CHST2, CHST3, CHST4, CHST5, CHST6, CHST7,
CHST8, CHST9, CHSY1, CHSY3, CHTF18, CHTOP, CHUK, CHURC1, CHURC1-FNTB, CIART, CIB1, CIC, CIDEA, CIDEC, CIITA, CILK1, CINP, CIPC, CIRSR, CISD2, CISH, CIT, CITED1, CITED2, CITED4,
CKB, CKM, CKMT2, CLASRP, CLEC16A, CLGN, CLIP3, CLK1, CLK2, CLK3, CLK4, CLN3, CLN5, CLN6, CLN8, CLNS1A, CLOCK, CLP1, CLPS, CLPX, CLSPN, CLTC, CLU, CMA1, CMAS,
CMPK1, CMPK2, CMTR1, CMTR2, CNBP, CNDP2, CNMD, CNOT1, CNOT10, CNOT11, CNOT12, CNOT2, CNOT3, CNOT4, CNOT6, CNOT6L, CNOT7, CNOT8, CNOT9, CNP, CNTLN, CNTN2, COASY, COG2, COG3,
COG7, COL11A1, COL2A1, COL3A1, COL4A2, COLQ, COMMD1, COMMD10, COMMD2, COMMD3, COMMD4, COMMD5, COMMD6, COMMD7, COMMD8, COMMD9, COMT, COP1, COPRS, COPS2, COPS3, COPS4, COPS5, COPS6, COPS7A,
COPS7B, COPS8, COQ2, COQ3, COQ4, COQ5, COQ6, COQ7, COQ8A, COQ8B, COQ9, CORIN, COX10, COX15, COX17, COX19, COX4I1, COX4I2, COX5A, COX5B, COX6A1, COX6A2, COX6B1, COX6C, COX7A1,
COX7A2L, COX7B, COX7C, COX8A, COXFA4, CPA2, CPA3, CPA4, CPE, CPEB1, CPEB3, CPN1, CPNE3, CPOX, CPPED1, CPQ, CPS1, CPSF1, CPSF2, CPSF3, CPSF4, CPSF6, CPSF7, CPT1A, CPT1B,
CPT1C, CPT2, CRABP2, CRAT, CRBN, CRCP, CREB1, CREB3, CREB3L1, CREB3L2, CREB3L3, CREB3L4, CREB5, CREBBP, CREBL2, CREBRF, CREBZF, CREM, CRH, CRIPTO, CRKL, CRLS1, CRMP1, CRNKL1, CROT,
CRPPA, CRTAP, CRTC1, CRTC2, CRTC3, CRX, CRY1, CRY2, CRYAB, CRYL1, CRYM, CRYZ, CRYZL1, CS, CSAD, CSDC2, CSDE1, CSF1R, CSGALNACT1, CSGALNACT2, CSK, CSNK1A1, CSNK1A1L, CSNK1D, CSNK1G1,
CSNK1G2, CSNK1G3, CSNK2A1, CSNK2A2, CSNK2A3, CSNK2B, CSPG4, CSPG5, CSRNP1, CSRNP2, CSRNP3, CSTA, CSTF1, CSTF2, CSTF2T, CSTF3, CTBP1, CTBP2, CTC1, CTCF, CTCFL, CTDNEP1, CTDP1, CTDSP1, CTDSP2,
CTDSPL, CTDSPL2, CTH, CTIF, CTNNB1, CTNNBL1, CTNND1, CTNND2, CTNS, CTPS1, CTPS2, CTR9, CTRB2, CTSA, CTSG, CTSH, CTSZ, CTTNBP2NL, CTU1, CTU2, CUBN, CUL1, CUL2, CUL3, CUL4A,
CUL4B, CUL5, CUL7, CUL9, CUX1, CUX2, CWC15, CWC22, CWC27, CWH43, CXCL8, CXCR1, CXCR2, CXXC1, CYB561, CYB5A, CYB5R3, CYB5R4, CYBA, CYBB, CYC1, CYCS, CYLD, CYP11A1, CYP11B1,
CYP11B2, CYP17A1, CYP19A1, CYP1A1, CYP1A2, CYP1B1, CYP21A2, CYP24A1, CYP26A1, CYP26B1, CYP26C1, CYP27A1, CYP27B1, CYP2A13, CYP2A6, CYP2A7, CYP2B6, CYP2C18, CYP2C19, CYP2C8, CYP2C9, CYP2D6, CYP2E1, CYP2F1, CYP2J2,
CYP2R1, CYP2S1, CYP2U1, CYP2W1, CYP39A1, CYP3A4, CYP3A43, CYP3A5, CYP3A7, CYP46A1, CYP4A11, CYP4B1, CYP4F11, CYP4F12, CYP4F2, CYP4F22, CYP4F3, CYP4F8, CYP4V2, CYP51A1, CYP7A1, CYP7B1, CYP8B1, CYTL1, D2HGDH,
DAB2IP, DACH2, DAD1, DAGLA, DAGLB, DALRD3, DAO, DAP, DAP3, DAPK1, DAPK2, DAPK3, DAPP1, DARS1, DARS2, DAXX, DBF4, DBH, DBI, DBP, DBR1, DBT, DCAF1, DCAF10, DCAF11,
DCAF12, DCAF13, DCAF15, DCAF16, DCAF17, DCAF4, DCAF5, DCAF6, DCAF7, DCAF8, DCAKD, DCANP1, DCK, DCLK1, DCLK2, DCLK3, DCLRE1A, DCLRE1B, DCLRE1C, DCN, DCP1A, DCP1B, DCP2, DCPS, DCT,
DCTD, DCTN1, DCTPP1, DCX, DCXR, DDAH1, DDAH2, DDB1, DDB2, DDC, DDI2, DDIT3, DDIT4, DDN, DDO, DDOST, DDR1, DDR2, DDRGK1, DDT, DDX1, DDX11, DDX17, DDX20, DDX21,
DDX23, DDX24, DDX39A, DDX39B, DDX3X, DDX4, DDX41, DDX46, DDX47, DDX5, DDX51, DDX54, DDX56, DDX6, DEAF1, DECR1, DECR2, DEDD, DEDD2, DEGS1, DEGS2, DEK, DENND3, DENND4A, DENR,
DEPDC1, DERA, DERL1, DERL2, DERL3, DFFA, DFFB, DGAT1, DGAT2, DGCR8, DGKA, DGKB, DGKD, DGKE, DGKG, DGKH, DGKI, DGKK, DGKQ, DGKZ, DGUOK, DHDDS, DHFR, DHFR2, DHODH,
DHPS, DHRS2, DHRS3, DHRS4, DHRS9, DHTKD1, DHX15, DHX16, DHX29, DHX30, DHX32, DHX33, DHX34, DHX35, DHX36, DHX37, DHX38, DHX40, DHX57, DHX8, DHX9, DICER1, DIDO1, DIMT1, DIO1,
DIO2, DIO3, DIRAS3, DIS3, DIS3L, DIS3L2, DKC1, DLAT, DLD, DLG1, DLG2, DLG3, DLG4, DLGAP5, DLL1, DLL4, DLST, DLX5, DMAC2L, DMAP1, DMBX1, DMC1, DMD, DMGDH, DMPK,
DMRT1, DMRT2, DMRT3, DMRTA1, DMRTB1, DMRTC2, DMTF1, DNA2, DNAAF10, DNAJA1, DNAJA2, DNAJA3, DNAJA4, DNAJB1, DNAJB11, DNAJB13, DNAJB2, DNAJB4, DNAJB5, DNAJB6, DNAJB8, DNAJB9, DNAJC1, DNAJC10, DNAJC19,
DNAJC2, DNAJC21, DNAJC22, DNAJC24, DNAJC3, DNAJC4, DNAJC6, DNAJC7, DNAJC8, DNASE1, DNASE1L1, DNASE1L2, DNASE1L3, DNASE2, DNASE2B, DNER, DNLZ, DNM1, DNM2, DNMT1, DNMT3A, DNMT3B, DNMT3L, DNPEP, DNPH1,
DNTT, DNTTIP1, DNTTIP2, DOHH, DOK4, DOK5, DOLK, DOLPP1, DOT1L, DPAGT1, DPEP1, DPF1, DPF2, DPF3, DPH1, DPH2, DPH3, DPH5, DPH6, DPH7, DPM1, DPM2, DPM3, DPPA2, DPPA4,
DPRX, DPY19L1, DPY19L2, DPY19L3, DPY19L4, DPY30, DPYD, DPYS, DPYSL2, DPYSL3, DPYSL4, DPYSL5, DQX1, DR1, DRAM1, DRAP1, DRD1, DRD2, DRD3, DRD4, DRD5, DRG1, DRGX, DROSHA, DSCC1,
DSE, DSEL, DSP, DSTYK, DTD1, DTD2, DTL, DTX1, DTX2, DTX3, DTX3L, DTX4, DTYMK, DUOX1, DUOX2, DUOXA1, DUOXA2, DUS1L, DUS2, DUS3L, DUS4L, DUSP1, DUSP10, DUSP11, DUSP12,
DUSP13B, DUSP14, DUSP15, DUSP16, DUSP18, DUSP19, DUSP2, DUSP21, DUSP22, DUSP23, DUSP26, DUSP28, DUSP29, DUSP3, DUSP4, DUSP5, DUSP6, DUSP7, DUSP8, DUSP9, DUT, DUX1, DUX4L4, DUXA, DVL1,
DVL2, DXO, DYNLL1, DYRK1A, DYRK1B, DYRK2, DYRK3, DYRK4, DZIP3, E2F1, E2F2, E2F3, E2F4, E2F5, E2F6, E2F7, E2F8, E4F1, EAF1, EAF2, EARS2, EBF1, EBF2, EBF3, EBF4,
ECD, ECE1, ECE2, ECH1, ECHDC2, ECHS1, ECI1, ECPAS, ECRG4, EDC3, EDC4, EDEM1, EDEM2, EDEM3, EDF1, EDN1, EDN2, EDRF1, EED, EEF1A1, EEF1A2, EEF1B2, EEF1D, EEF1E1, EEF1G,
EEF2, EEF2KMT, EEFSEC, EEPD1, EFCAB6, EFEMP1, EFL1, EFTUD2, EGF, EGFLAM, EGFR, EGLN1, EGLN2, EGLN3, EGR1, EGR2, EGR3, EGR4, EHF, EHHADH, EHMT1, EHMT2, EI24, EID1, EID2,
EID2B, EID3, EIF1, EIF1AD, EIF1AX, EIF1AY, EIF1B, EIF2A, EIF2AK1, EIF2AK2, EIF2AK3, EIF2AK4, EIF2B1, EIF2B2, EIF2B3, EIF2B4, EIF2B5, EIF2D, EIF2S1, EIF2S2, EIF2S3, EIF3A, EIF3B, EIF3C, EIF3D,
EIF3E, EIF3F, EIF3G, EIF3H, EIF3I, EIF3J, EIF3K, EIF3L, EIF3M, EIF4A1, EIF4A2, EIF4A3, EIF4B, EIF4E, EIF4E1B, EIF4E2, EIF4E3, EIF4EBP1, EIF4EBP2, EIF4G1, EIF4G2, EIF4G3, EIF4H, EIF5, EIF5A,
EIF5A2, EIF5AL1, EIF5B, EIF6, ELAC1, ELAC2, ELAPOR1, ELAVL4, ELF1, ELF2, ELF3, ELF4, ELF5, ELK1, ELK3, ELK4, ELL, ELL2, ELL3, ELOA, ELOA2, ELOA3BP, ELOA3DP, ELOB, ELOC,
ELOF1, ELOVL1, ELOVL2, ELOVL3, ELOVL4, ELOVL5, ELOVL6, ELOVL7, ELP1, ELP2, ELP3, ELP4, ELP5, ELP6, EMC3, EME1, EME2, EMG1, EMSY, ENC1, ENDOD1, ENDOG, ENDOU, ENDOV, ENO1,
ENO2, ENO3, ENOPH1, ENOSF1, ENPEP, ENPP1, ENPP2, ENPP3, ENPP4, ENPP6, ENPP7, ENTPD1, ENTPD2, ENTPD3, ENTPD4, ENTPD5, ENTPD8, ENY2, EOGT, EOMES, EP300, EP400, EPAS1, EPB42, EPC1,
EPC2, EPG5, EPGN, EPHA1, EPHA10, EPHA2, EPHA3, EPHA4, EPHA5, EPHA6, EPHA7, EPHA8, EPHB1, EPHB2, EPHB3, EPHB4, EPHB6, EPHX1, EPHX2, EPO, EPRS1, EPX, ERBB2, ERBB3, ERBB4,
ERC1, ERCC1, ERCC2, ERCC3, ERCC4, ERCC5, ERCC6, ERCC6L2, ERCC8, EREG, ERF, ERG, ERH, ERI1, ERI2, ERI3, ERLIN1, ERLIN2, ERN1, ERN2, ERO1A, ERO1B, ERP27, ERP29, ERP44,
ESCO1, ESCO2, ESD, ESF1, ESR1, ESR2, ESRP1, ESRP2, ESRRA, ESRRB, ESRRG, ESS2, ESX1, ETF1, ETFA, ETFB, ETFBKMT, ETFDH, ETHE1, ETNK1, ETNK2, ETS1, ETS2, ETV1, ETV2,
ETV3, ETV3L, ETV4, ETV5, ETV6, ETV7, EVA1A, EVPL, EWSR1, EXD1, EXD2, EXD3, EXO1, EXO5, EXOC1, EXOC2, EXOC3, EXOC4, EXOC5, EXOC6, EXOC7, EXOC8, EXOG, EXOSC1, EXOSC10,
EXOSC2, EXOSC3, EXOSC4, EXOSC5, EXOSC6, EXOSC7, EXOSC8, EXOSC9, EXT1, EXT2, EXTL1, EXTL2, EXTL3, EYA1, EYA2, EYA3, EYA4, EZH1, EZH2, EZR, F10, F13A1, F2, F2R, F7,
F9, FA2H, FAAH, FAAP100, FAAP20, FAAP24, FABP1, FABP3, FABP4, FABP5, FABP6, FADS1, FADS2, FADS3, FADS6, FAF1, FAH, FAM111A, FAM120B, FAM170A, FAM20B, FAM20C, FAM76B, FAN1, FANCA,
FANCB, FANCC, FANCD2, FANCE, FANCF, FANCG, FANCI, FANCL, FANCM, FAR1, FAR2, FARS2, FARSA, FARSB, FASLG, FASN, FASTK, FASTKD1, FASTKD2, FASTKD3, FASTKD4, FASTKD5, FAXDC2, FBH1, FBL,
FBP1, FBP2, FBXL12, FBXL14, FBXL15, FBXL19, FBXL2, FBXL21P, FBXL22, FBXL3, FBXL4, FBXL5, FBXL6, FBXL7, FBXO10, FBXO11, FBXO2, FBXO21, FBXO22, FBXO24, FBXO25, FBXO3, FBXO30, FBXO31, FBXO32,
FBXO33, FBXO4, FBXO40, FBXO43, FBXO45, FBXO5, FBXO6, FBXO7, FBXO8, FBXO9, FBXW11, FBXW2, FBXW4, FBXW5, FBXW7, FBXW8, FBXW9, FCER1A, FCF1, FCSK, FDFT1, FDPS, FDX1, FDX2, FDXACB1,
FDXR, FECH, FEM1A, FEM1B, FEM1C, FEN1, FER, FERD3L, FES, FEV, FEZF1, FEZF2, FFAR1, FGF10, FGF13, FGF2, FGF23, FGF8, FGFR1, FGFR2, FGFR3, FGFR4, FGGY, FGR, FH,
FHIT, FHL2, FICD, FIG4, FIGLA, FIGNL1, FIP1L1, FIS1, FITM1, FITM2, FIZ1, FKBP10, FKBP11, FKBP14, FKBP15, FKBP1A, FKBP1B, FKBP2, FKBP3, FKBP4, FKBP5, FKBP6, FKBP7, FKBP8, FKBP9,
FKBPL, FKRP, FKTN, FLAD1, FLI1, FLII, FLNA, FLT1, FLT3, FLT4, FMO1, FMO2, FMO3, FMO4, FMOD, FN1, FN3K, FN3KRP, FNBP1L, FNIP2, FNTA, FOLH1, FOLR1, FOS, FOSB,
FOSL1, FOSL2, FOXA1, FOXA2, FOXA3, FOXB1, FOXB2, FOXC1, FOXC2, FOXD1, FOXD2, FOXD3, FOXD4, FOXD4L1, FOXD4L3, FOXD4L4, FOXD4L5, FOXD4L6, FOXE1, FOXE3, FOXF1, FOXF2, FOXG1, FOXH1, FOXI1,
FOXI2, FOXI3, FOXJ1, FOXJ2, FOXJ3, FOXK1, FOXK2, FOXL1, FOXL2, FOXM1, FOXN1, FOXN2, FOXN3, FOXN4, FOXO1, FOXO3, FOXO4, FOXP1, FOXP2, FOXP3, FOXP4, FOXQ1, FOXR1, FOXR2, FOXRED2,
FOXS1, FPGS, FRG1, FRK, FRYL, FSHB, FSTL3, FTCD, FTO, FTSJ1, FTSJ3, FUBP1, FUBP3, FUNDC1, FUNDC2, FURIN, FUS, FUT1, FUT2, FUT3, FUT4, FUT5, FUT6, FUT7, FUT8,
FUT9, FXN, FYB1, FYN, FYRD1, FZR1, G0S2, G2E3, G3BP1, G6PC1, G6PC2, G6PC3, G6PD, GAA, GABARAP, GABARAPL1, GABARAPL2, GABPA, GABPB1, GABPB2, GAD1, GAD2, GADD45A, GADD45GIP1, GADL1,
GAK, GAL3ST1, GAL3ST3, GAL3ST4, GALC, GALK1, GALK2, GALNS, GALNT1, GALNT10, GALNT11, GALNT12, GALNT13, GALNT14, GALNT15, GALNT16, GALNT17, GALNT18, GALNT2, GALNT3, GALNT5, GALNT6, GALNT7, GALNT8, GALNT9,
GALNTL5, GALNTL6, GALT, GAMT, GAN, GANAB, GAPDH, GAPDHS, GAR1, GARS1, GART, GAS6, GATA1, GATA2, GATA3, GATA4, GATA5, GATA6, GATAD2A, GATAD2B, GATB, GATC, GATM, GBA1, GBA2,
GBA3, GBE1, GBF1, GBGT1, GBX1, GBX2, GCAT, GCDH, GCFC2, GCG, GCGR, GCH1, GCHFR, GCK, GCKR, GCLC, GCLM, GCM1, GCM2, GCN1, GCNT1, GCNT2, GCNT3, GCNT4, GCNT7,
GCSH, GDA, GDE1, GDF2, GDF6, GDF7, GDPD1, GDPD2, GDPD3, GDPD4, GDPD5, GEMIN2, GEMIN4, GEMIN5, GEMIN6, GEMIN7, GEN1, GFER, GFI1, GFI1B, GFM1, GFM2, GFPT1, GFPT2, GFUS,
GGACT, GGCT, GGCX, GGH, GGPS1, GGT1, GGT5, GGT6, GGT7, GGTLC1, GGTLC2, GHR, GHRL, GIGYF2, GIN1, GINS1, GINS2, GINS3, GINS4, GIP, GIPR, GK, GK2, GK5, GLA,
GLB1, GLCE, GLDC, GLI1, GLI2, GLI3, GLIPR1, GLIS1, GLIS2, GLIS3, GLO1, GLP1R, GLRX, GLRX2, GLS, GLS2, GLUD1, GLUD2, GLUL, GLYAT, GLYCTK, GLYR1, GM2A, GMDS, GMEB1,
GMEB2, GMFB, GMFG, GMNC, GMPPA, GMPPB, GMPR, GMPR2, GMPS, GNAS, GNB1, GNB2, GNB3, GNB4, GNE, GNG10, GNG11, GNG12, GNG13, GNG2, GNG3, GNG4, GNG5, GNG7, GNG8,
GNMT, GNPAT, GNPDA1, GNPNAT1, GNPTAB, GNPTG, GNS, GOLGA7, GOLPH3, GOSR2, GOT1, GOT1L1, GOT2, GPAA1, GPAM, GPAT2, GPAT3, GPAT4, GPATCH1, GPBP1, GPBP1L1, GPC1, GPC2, GPC3, GPC4,
GPC5, GPC6, GPCPD1, GPD1, GPD1L, GPD2, GPER1, GPHN, GPI, GPLD1, GPR37, GPRASP1, GPS1, GPS2, GPT, GPT2, GPX1, GPX3, GPX4, GRB2, GRHL1, GRHL2, GRHL3, GRHPR, GRIA1,
GRIN1, GRIN2A, GRK1, GRK2, GRK3, GRK4, GRK5, GRK6, GRK7, GRM5, GRPEL1, GRPEL2, GRSF1, GSK3A, GSK3B, GSPT1, GSPT2, GSR, GSS, GSTA1, GSTA2, GSTA3, GSTA4, GSTA5, GSTK1,
GSTM1, GSTM2, GSTM3, GSTM4, GSTM5, GSTO1, GSTO2, GSTP1, GSTT1, GSTZ1, GSX1, GSX2, GTF2A1, GTF2A1L, GTF2A2, GTF2B, GTF2E1, GTF2E2, GTF2F1, GTF2F2, GTF2H1, GTF2H3, GTF2H4, GTF2H5, GTF2I,
GTF2IRD1, GTF2IRD2, GTF2IRD2B, GTF3A, GTF3C1, GTF3C2, GTF3C3, GTF3C4, GTF3C5, GTF3C6, GTPBP3, GUCA2B, GUCY1A1, GUCY1A2, GUCY1B1, GUCY2C, GUCY2D, GUCY2F, GUF1, GUK1, GXYLT1, GXYLT2, GYG1, GYG2, GYS1,
GYS2, GZF1, H1-0, H1-7, H2AB1, H2AC25, H2AX, H3-4, H6PD, HAAO, HABP4, HACD1, HACD2, HACD3, HACD4, HACE1, HACL1, HADH, HADHA, HADHB, HAGH, HAL, HAND1, HAND2, HAO1,
HAO2, HAP1, HARBI1, HARS1, HARS2, HAS1, HAS2, HAS3, HASPIN, HAT1, HBB, HBP1, HBS1L, HCFC1, HCK, HCST, HDAC1, HDAC10, HDAC11, HDAC2, HDAC3, HDAC4, HDAC5, HDAC6, HDAC7,
HDAC8, HDAC9, HDC, HDGF, HDGFL2, HEATR1, HECTD1, HECTD2, HECTD3, HECW1, HECW2, HELB, HELLS, HELQ, HELT, HELZ2, HEMK1, HEMK2, HENMT1, HERC1, HERC2, HERC3, HERC4, HERC5, HERC6,
HERPUD1, HES1, HES2, HES3, HES4, HES5, HES6, HES7, HESX1, HEXA, HEXB, HEXIM1, HEXIM2, HEY1, HEY2, HEYL, HGD, HHAT, HHEX, HIBADH, HIBCH, HIC1, HIC2, HIF1A, HIF1AN

Link: http://amigo.geneontology.org/amigo/term/GO:0044237
